# endothelial cell development

Organism: Mus musculus
Source: Gene Ontology annotations
Aspect: biological process
Evidence codes: IEA electronic annotation; IGI genetic interaction; IMP mutant phenotype; ISS sequence or structural similarity

The progression of an endothelial cell over time, from its formation to the mature structure.

Genes annotated directly (6):
- Vezf1 (vascular endothelial zinc finger 1): acts upstream of or within, IMP (occurs in arterial system; results in development of blood vessel endothelial cell) PMID:15882861; IMP (occurs in venous system; results in development of blood vessel endothelial cell) PMID:15882861
- Gpx1 (glutathione peroxidase 1): acts upstream of or within, IMP PMID:16373599
- Ccm2 (cerebral cavernous malformation 2): acts upstream of or within, IGI with Heg1 (results in development of blood vessel endothelial cell) PMID:19151727; IMP (results in development of blood vessel endothelial cell) PMID:19151727
- Ubiad1 (UbiA prenyltransferase domain containing 1): involved in, ISS
- Heg1 (heart development protein with EGF-like domains 1): acts upstream of or within, IGI with Ccm2 (results in development of blood vessel endothelial cell) PMID:19151727
- Pecam1 (platelet/endothelial cell adhesion molecule 1): involved in, IEA

Further genes annotated to more specific terms (53):
- Abcb1b (ATP-binding cassette, sub-family B member 1B)
- Afdn (afadin, adherens junction formation factor)
- Agt (angiotensinogen)
- Amotl2 (angiomotin-like 2)
- Arhgef26 (Rho guanine nucleotide exchange factor 26)
- Cdh5 (cadherin 5)
- Cldn1 (claudin 1)
- Cldn3 (claudin 3)
- Clic4 (chloride intracellular channel 4)
- Cnmd (chondromodulin)
- Col18a1 (collagen, type XVIII, alpha 1)
- Cul3 (cullin 3)
- Dmd (dystrophin, muscular dystrophy)
- Dsp (desmoplakin)
- Ezr (ezrin)
- F11r (F11 receptor)
- F2rl1 (F2R like trypsin receptor 1)
- Fasn (fatty acid synthase)
- Foxp3 (forkhead box P3)
- Hapln2 (hyaluronan and proteoglycan link protein 2)
- Hoxa13 (homeobox A13)
- Hpse (heparanase)
- Icam1 (intercellular adhesion molecule 1)
- Id1 (inhibitor of DNA binding 1, HLH protein)
- Ift88 (intraflagellar transport 88)
- Kctd10 (potassium channel tetramerisation domain containing 10)
- Magi1 (membrane associated guanylate kinase, WW and PDZ domain containing 1)
- Marveld2 (MARVEL (membrane-associating) domain containing 2)
- Met (met proto-oncogene, receptor tyrosine kinase)
- Mir874 (microRNA 874)
- Msn (moesin)
- Myadm (myeloid-associated differentiation marker)
- Myd88 (myeloid differentiation primary response gene 88)
- Notch4 (notch 4)
- Pde2a (phosphodiesterase 2A, cGMP-stimulated)
- Pde4d (phosphodiesterase 4D, cAMP specific)
- Plod3 (procollagen-lysine, 2-oxoglutarate 5-dioxygenase 3)
- Ppp1r16b (protein phosphatase 1, regulatory subunit 16B)
- Ptprs (protein tyrosine phosphatase receptor type S)
- Rap1a (Rap1a member of RAS oncogene family)
- Rap1b (RAS related protein 1b)
- Rap2c (RAP2C, member of RAS oncogene family)
- Rapgef1 (Rap guanine nucleotide exchange factor (GEF) 1)
- Rapgef2 (Rap guanine nucleotide exchange factor (GEF) 2)
- Rapgef3 (Rap guanine nucleotide exchange factor (GEF) 3)
- Rdx (radixin)
- Robo4 (roundabout guidance receptor 4)
- Sox18 (SRY (sex determining region Y)-box 18)
- Stc1 (stanniocalcin 1)
- Tjp1 (tight junction protein 1)
- Tjp2 (tight junction protein 2)
- Tjp3 (tight junction protein 3)
- Tnmd (tenomodulin)

Identifier: GO:0001885
Parent terms: is a epithelial cell development; part of endothelial cell differentiation
Child terms with annotated genes: endothelial cell morphogenesis (17); establishment of blood-nerve barrier (4); establishment of endothelial barrier (36)
